Carcinoma, Ehrlich Tumor
Homo sapiens, DisGeNET, all sources

UMLS: C0007125
Class: Neoplastic Process; Experimental Model of Disease

Score 0.1 to 0.3 (2):
CD40, CD40LG

Score below 0.1, mostly text-mined (28):
- CTAA1 (cataract, anterior polar 1)
- CTNNB1 (catenin beta 1)
- DAP (death associated protein)
- GC (GC vitamin D binding protein)
- HAL (histidine ammonia-lyase)
- HES1 (hes family bHLH transcription factor 1)
- HSPB1 (heat shock protein family B (small) member 1)
- LNPEP (leucyl and cystinyl aminopeptidase)
- SERPINB6 (serpin family B member 6)
- RB1 (RB transcriptional corepressor 1)
- S100A6 (S100 calcium binding protein A6)
- SLC18A1 (solute carrier family 18 member A1)
- TP53 (tumor protein p53)
- VEGFA (vascular endothelial growth factor A)
- HACD1 (3-hydroxyacyl-CoA dehydratase 1)
- RBM14 (RNA binding motif protein 14)
- CAP1 (cyclase associated actin cytoskeleton regulatory protein 1)
- VAT1 (vesicle amine transport 1)
- SORBS1 (sorbin and SH3 domain containing 1)
- BRD4 (bromodomain containing 4)
- KANK2 (KN motif and ankyrin repeat domains 2)
- CACYBP (calcyclin binding protein)
- LXN (latexin)
- CHPT1 (choline phosphotransferase 1)
- DHDDS (dehydrodolichyl diphosphate synthase subunit)
- TP53INP1 (tumor protein p53 inducible nuclear protein 1)
- TSACC (TSSK6 activating cochaperone)
- RBM14-RBM4 (RBM14-RBM4 readthrough)
